apolipoprotein A-I receptor binding
Danio rerio, Gene Ontology annotations

Binding to an apolipoprotein A-I receptor.

Identifier: GO:0034191
Parent terms: is a apolipoprotein receptor binding
Aspect: molecular function
Evidence codes: IBA biological aspect of ancestor

Genes annotated directly (1):
- abca12 (ATP binding cassette subfamily A member 12): enables, IBA
